# Steap4

Organism: Mus musculus
Source: miEAA, miRTarBase mature

microRNAs (2):
mmu-miR-1903, mmu-miR-665-3p
